GO term: negative regulation of translation
Species: Saccharomyces cerevisiae S288C
Database: Gene Ontology annotations
Description: Any process that stops, prevents, or reduces the frequency, rate or extent of the chemical reactions and pathways resulting in the formation of proteins by the translation of mRNA or circRNA.
Identifier: GO:0017148
Synonyms: down regulation of protein biosynthetic process; down-regulation of protein biosynthetic process; downregulation of protein biosynthetic process; negative regulation of protein anabolism; negative regulation of protein biosynthesis; negative regulation of protein biosynthetic process
Parent terms: is a regulation of translation; is a negative regulation of gene expression; is a negative regulation of protein metabolic process
Regulates: negatively regulates translation
Child terms with annotated genes: negative regulation of translation in response to stress (2); negative regulation of translational elongation (3); negative regulation of translational initiation (9); negative regulation of mitochondrial translation (6); negative regulation of cytoplasmic translation (7)
Aspect: biological process
Evidence codes: IBA biological aspect of ancestor; IDA direct assay; IEA electronic annotation; IGI genetic interaction; IMP mutant phenotype

Genes annotated directly (17):
- ASC1 (40S ribosomal protein RACK1 ASC1): involved in, IMP PMID:15340087
- CAF20 (Caf20p): involved in, IDA (has input CDC33) PMID:9118949; IMP PMID:9144215; IEA
- DHH1 (DExD/H-box ATP-dependent RNA helicase DHH1): involved in, IMP PMID:21844211; IBA
- EAP1 (Eap1p): involved in, IDA PMID:10848587; IMP PMID:10848587
- EBS1 (Ebs1p): involved in, IMP PMID:16467471
- LOC1 (Loc1p): involved in, IDA PMID:31323064
- MPT5 (Mpt5p): involved in, IDA PMID:20427513
- NPL3 (mRNA-binding protein NPL3): involved in, IDA PMID:22284680
- NST1 (Nst1p): acts upstream of or within, IGI with RPN14, NAS6 PMID:34347506
- PUF4 (Puf4p): involved in, IDA PMID:20427513
- PUF6 (Puf6p): involved in, IDA PMID:15198983
- RIM4 (Rim4p): involved in, IDA (part of cellular response to glucose starvation) PMID:37921330; IMP (part of cellular response to glucose starvation) PMID:37921330
- SBP1 (Sbp1p): involved in, IDA PMID:22284680
- SNF1 (AMP-activated serine/threonine-protein kinase catalytic subunit SNF1): involved in, IGI with GCN4 PMID:18955495; IGI with GCN20 PMID:18955495; IGI with GCN2 PMID:18955495; IMP PMID:18955495
- SSD1 (mRNA-binding translational repressor SSD1): involved in, IGI with CBK1 PMID:19962308
- STM1 (Stm1p): acts upstream of or within, IDA PMID:21460238; IMP PMID:21460238
- YGR054W (translation initiation factor 2A): acts upstream of or within, IMP PMID:38011112

Genes annotated directly: involved in, IBA (4):
- PAT1 (deadenylation-dependent mRNA-decapping factor PAT1)
- MRPL23 (mitochondrial 54S ribosomal protein uL13m MRPL23)
- RPL16A (60S ribosomal protein uL13 RPL16A)
- RPL16B (60S ribosomal protein uL13 RPL16B)

Genes annotated directly: involved in, IEA (46):
- CDC39 (CCR4-NOT core subunit CDC39)
- SUF16 (tRNA-Gly)
- SUF17 (tRNA-Gly)
- SUF20 (tRNA-Gly)
- SUF23 (tRNA-Gly)
- SUP51 (tRNA-Leu)
- tH(GUG)Q (tRNA-His)
- tL(UAA)Q (tRNA-Leu)
- YNCA0006C (tRNA-Ser)
- YNCB0001W (tRNA-Leu)
- YNCB0005C (tRNA-Gly)
- YNCB0006W (tRNA-Ser)
- YNCB0012W (tRNA-Leu)
- YNCD0001W (tRNA-Gly)
- YNCD0006W (tRNA-Ser)
- YNCD0008W (tRNA-Leu)
- YNCD0019C (tRNA-Ser)
- YNCD0020W (tRNA-Gly)
- YNCE0004C (tRNA-Gly)
- YNCE0005W (tRNA-Ser)
- YNCE0013W (tRNA-His)
- YNCE0021C (tRNA-His)
- YNCF0008C (tRNA-Gly)
- YNCG0003C (tRNA-His)
- YNCG0011W (tRNA-His)
- YNCG0025C (tRNA-Ser)
- YNCG0027W (tRNA-Thr)
- YNCG0039W (tRNA-Gly)
- YNCG0043C (tRNA-Gly)
- YNCG0046W (tRNA-Thr)
- YNCH0001W (tRNA-His)
- YNCH0004C (tRNA-Ser)
- YNCJ0017C (tRNA-Gly)
- YNCJ0023C (tRNA-Ser)
- YNCK0004W (tRNA-Leu)
- YNCK0012C (tRNA-His)
- YNCL0002C (tRNA-Ser)
- YNCL0049C (tRNA-Leu)
- YNCM0007C (tRNA-Gly)
- YNCM0009C (tRNA-Ser)
- YNCM0020W (tRNA-His)
- YNCN0020C (tRNA-Leu)
- YNCO0004C (tRNA-Gly)
- YNCP0009W (tRNA-Gly)
- YNCP0016W (tRNA-Thr)
- YNCP0023W (tRNA-Gly)

Further genes annotated to more specific terms (18):
TPK3, LSO2, SSC1, SMY2, TIF5, COA3, SCD6, AAT2, CTH1, TIS11, MSS51, GCN2, COX14, SKP1, SYH1, OAZ1, PSK2, TPK2
